GO term: regulation of chondrocyte development
Species: Macaca mulatta
Database: Gene Ontology annotations
Description: Any process that modulates the rate, frequency, or extent of the process whose specific outcome is the progression of a chondrocyte over time, from its commitment to its mature state. Chondrocyte development does not include the steps involved in committing a chondroblast to a chondrocyte fate.
Identifier: GO:0061181
Parent terms: is a regulation of chondrocyte differentiation; is a regulation of cell development
Regulates: regulates chondrocyte development
Child terms with annotated genes: negative regulation of chondrocyte development (2); positive regulation of chondrocyte development (1); regulation of chondrocyte hypertrophy (1)
Aspect: biological process
Evidence codes: IEA electronic annotation

Genes annotated directly (2):
- RFLNA (refilin A): involved in, IEA
- RFLNB (refilin B): involved in, IEA

Further genes annotated to more specific terms (1):
- SMAD7 (SMAD family member 7)
